PMC7934233-13059 2021 2293 MOESM8 ESM.xlsx-Fibroblast HOXC6-gene HOXC6
Homo sapiens, Enrichr library Rummagene transcription factors

Study: PMC7934233
Set type: gene sets mined from supplementary tables of open-access papers
Resource: https://rummagene.com/

Genes (341):
MICA, ZNF148, IMPACT, TSPAN3, XRRA1, APOBEC3G, RAC1, TAGLN, CRADD, ZNG1F, APOBEC3F, EIF5A, CCDC122, ACCS, TOMM34, STRN4, GPX8, RHBDL1, NAGLU, OLFML1, ABTB1, BSDC1, MPHOSPH6, NOMO2, ASF1B,
DAPK2, COA8, CNN3, RGS2, ADI1, SPOCK1, ACSL1, ZNF593, DYNLRB1, MYL12A, NUDT17, ZNG1E, PSG1, EXT2, ZNG1B, RECK, GBP1, OSGIN1, LRMDA, FIS1, SEC61A1, ITPA, UBE2I, PLAC9, CEACAM6,
ATP23, STEAP1B, CCNK, NOMO3, PUM3, BRK1, PLEC, AFDN, YBEY, LYNX1-SLURP2, GSTM3, TIMM22, ATG10, FOXF2, HIKESHI, HERC4, SLC15A3, PLAAT3, CDK5, LRRC15, PTGR1, STXBP6, CHMP3, DNAJC15, TRAPPC2L,
TRAPPC4, DAXX, COX7A2L, TRMT5, CYB5A, TEX30, GSTT1, IREB2, PTN, CDK10, CPNE1, TMEM255B, SNAPC1, PDCL3, TTC32, METTL27, PMEPA1, TWSG1, TOMM7, NT5C3B, CENPN, CENPU, SLF2, RABEP1, TBCE,
TBC1D13, PSG9, GABPA, METTL26, ELP5, DNAJB11, CD9, WDR18, EIF5AL1, GBP2, MRFAP1L1, APOL2, IKBIP, MRPL18, MANSC1, ECE1, DGKZ, ZNG1A, BTG3, CNOT2, SNAPC5, LRRC2, MFF, PEX6, LY6K,
NANS, UROS, PRICKLE2, PARK7, CEACAM5, SPG21, NMRK1, EAPP, LTBR, MRPL39, NOMO1, FN3KRP, APOBEC3B, DDX52, CCZ1B, SMIM30, LIMCH1, PSMB10, PSG4, TUBB2A, IP6K1, RRP7A, GPR180, ME3, NNMT,
CCT8, CHURC1, TOMM40L, LTBP1, UQCRB, EMC8, GTPBP4, TRDMT1, PSG8, KHDC1, UBE2B, MTAP, RNF103-CHMP3, SMDT1, PXK, PTGS2, MRPL21, LXN, PGAM4, SUCLG2, VEPH1, WDR59, FXYD5, GTPBP8, SACM1L,
IDH3A, CACHD1, CAPZA1, RSL24D1, UPP1, SLIRP, ETHE1, CEACAM1, COL8A1, ZNF846, AGO2, NQO2, JCAD, SIGIRR, PDCD6IP, NDUFV3, VAMP1, MRPL51, PFDN5, P4HA2, MORF4L1, SERPINE1, GBP3, KIAA0930, SRSF6,
ADAMTSL4, NDUFS5, MIX23, HIBADH, SLC66A3, SLC25A1, GLTP, SPATC1L, NIN, LY6E, AGA, APOBEC3H, CAVIN3, LEPROT, OXTR, H1-0, CHPT1, COA6, BHMT2, NIPSNAP2, PSG7, STYXL1, CFLAR, TXNL4A, DNAJC21,
TMEM50A, SPATA20, FAM168A, CCZ1, STEAP1, ANKRD26, SLC23A2, PAMR1, EDC3, ZFAND2A, ERGIC3, SERPINF1, DYNC2LI1, GRK4, GAS6, KPNA2, MZT2A, DARS1, CYGB, IGSF8, FDX1, RCC1L, STX17, MTERF1, CTBP1,
HAUS2, LYNX1, ARL16, SNAP29, MICB, NAPRT, POLD3, MTHFS, GALNT11, DHFR, CCDC32, ZSWIM7, PSG6, CEACAM7, EIF4A3, ANKRD28, YWHAE, B3GNT8, ATG13, UPF3A, TMCO4, APOL1, HIBCH, SIRAL2, NUDT2,
MRAS, DDX59, EDF1, VPS9D1, STMP1, ORC5, DHFR2, GTF2H5, PGD, WDR81, POP5, NAA11, CRYZ, PPIL3, GALNT7, PSG3, PGAM1, ATP13A3, CDH11, HSBP1L1, SEPTIN1, CSRP1, CEACAM21, PCM1, NOL12,
RRP7BP, ATXN7L1, SRP14, PIK3R4, PIGP, CCNL2, PLAU, HRAS, MRFAP1, ARL3, APOBEC3D, RAB5B, RPP25, TMEM126A, ITGB1, CD151, BDKRB1, HDLBP, HEBP2, SMC5, GPX7, MZT2B, ZNG1C, EFEMP1, MYL12B,
CCDC61, SCRN2, KHDC1L, SMIM12, SPSB2, OAS3, CTSB, DNPH1, PAK2, CIRBP, TCTN1, TIMM10, NSA2, JOSD2, HOXB2, CC2D1B
